Pathway: superpathway of tryptophan utilization
Species: Homo sapiens
Database: HumanCyc, ConsensusPathDB

Genes (43):
- AANAT (aralkylamine N-acetyltransferase)
- ACMSD (aminocarboxymuconate semialdehyde decarboxylase)
- ADH1A (alcohol dehydrogenase 1A (class I), alpha polypeptide)
- ADH1B (alcohol dehydrogenase 1B (class I), beta polypeptide)
- ADH1C (alcohol dehydrogenase 1C (class I), gamma polypeptide)
- ADH6 (alcohol dehydrogenase 6 (class V))
- AFMID (arylformamidase)
- AKR1A1 (aldo-keto reductase family 1 member A1)
- ALDH2 (aldehyde dehydrogenase 2 family member)
- ALDH3A2 (aldehyde dehydrogenase 3 family member A2)
- ASMT (acetylserotonin O-methyltransferase)
- CYP1A2 (cytochrome P450 family 1 subfamily A member 2)
- CYP1B1 (cytochrome P450 family 1 subfamily B member 1)
- CYP2A6 (cytochrome P450 family 2 subfamily A member 6)
- CYP2C19 (cytochrome P450 family 2 subfamily C member 19)
- CYP2S1 (cytochrome P450 family 2 subfamily S member 1)
- CYP2U1 (cytochrome P450 family 2 subfamily U member 1)
- CYP4X1 (cytochrome P450 family 4 subfamily X member 1)
- DDC (dopa decarboxylase)
- DHTKD1 (dehydrogenase E1 and transketolase domain containing 1)
- HAAO (3-hydroxyanthranilate 3,4-dioxygenase)
- IDO1 (indoleamine 2,3-dioxygenase 1)
- IDO2 (indoleamine 2,3-dioxygenase 2)
- KMO (kynurenine 3-monooxygenase)
- KYNU (kynureninase)
- MAOA (monoamine oxidase A)
- MAOB (monoamine oxidase B)
- NADSYN1 (NAD synthetase 1)
- NMNAT1 (nicotinamide nucleotide adenylyltransferase 1)
- NMNAT2 (nicotinamide nucleotide adenylyltransferase 2)
- NMNAT3 (nicotinamide nucleotide adenylyltransferase 3)
- POR (cytochrome p450 oxidoreductase)
- QPRT (quinolinate phosphoribosyltransferase)
- SLX1B (structure-specific endonuclease subunit SLX1B)
- SULT1A1 (sulfotransferase family 1A member 1)
- SULT1A2 (sulfotransferase family 1A member 2)
- SULT1A3 (sulfotransferase family 1A member 3)
- SULT1A4 (sulfotransferase family 1A member 4)
- TDO2 (tryptophan 2,3-dioxygenase)
- TPH1 (tryptophan hydroxylase 1)
- TPH2 (tryptophan hydroxylase 2)
- UGT2B10 (UDP glucuronosyltransferase family 2 member B10)
- UGT2B11 (UDP glucuronosyltransferase family 2 member B11)
